HSPA4L
Homo sapiens, miEAA, miRTarBase mature

microRNAs (138):
- hsa-miR-6831-5p
- hsa-miR-4640-5p
- hsa-miR-520e-3p
- hsa-miR-16-5p
- hsa-miR-516a-3p
- hsa-miR-6790-3p
- hsa-miR-520d-3p
- hsa-miR-5692c
- hsa-miR-424-5p
- hsa-miR-7162-5p
- hsa-miR-6514-5p
- hsa-miR-324-3p
- hsa-miR-6849-3p
- hsa-miR-6878-3p
- hsa-miR-4294
- hsa-miR-6744-3p
- hsa-miR-4309
- hsa-miR-15b-5p
- hsa-miR-512-3p
- hsa-miR-9-3p
- hsa-miR-520c-3p
- hsa-miR-320d
- hsa-miR-6807-3p
- hsa-miR-1267
- hsa-miR-4707-3p
- hsa-miR-302b-3p
- hsa-miR-6792-5p
- hsa-miR-4430
- hsa-miR-497-5p
- hsa-miR-1185-5p
- hsa-miR-1913
- hsa-miR-1183
- hsa-miR-5001-3p
- hsa-miR-302a-3p
- hsa-miR-150-5p
- hsa-miR-7158-3p
- hsa-miR-217-5p
- hsa-miR-520h
- hsa-miR-4731-5p
- hsa-miR-20b-5p
- hsa-miR-3135b
- hsa-miR-320a-3p
- hsa-miR-431-5p
- hsa-miR-6889-3p
- hsa-miR-526b-3p
- hsa-miR-1208
- hsa-miR-6773-3p
- hsa-miR-6879-3p
- hsa-miR-924
- hsa-miR-320b
- hsa-miR-937-5p
- hsa-miR-504-3p
- hsa-miR-5692b
- hsa-miR-372-3p
- hsa-miR-4423-5p
- hsa-miR-196a-5p
- hsa-miR-520g-3p
- hsa-miR-6805-3p
- hsa-miR-6501-5p
- hsa-miR-6499-3p
- hsa-miR-373-3p
- hsa-miR-4763-5p
- hsa-miR-6760-3p
- hsa-miR-520b-3p
- hsa-miR-93-5p
- hsa-miR-3934-5p
- hsa-miR-203b-3p
- hsa-miR-302c-3p
- hsa-miR-3688-3p
- hsa-miR-5691
- hsa-miR-6778-3p
- hsa-miR-552-3p
- hsa-miR-4534
- hsa-miR-6853-5p
- hsa-miR-5089-5p
- hsa-miR-3652
- hsa-miR-302e
- hsa-miR-320c
- hsa-miR-5589-5p
- hsa-miR-6508-3p
- hsa-miR-5702
- hsa-miR-6506-5p
- hsa-miR-764
- hsa-miR-195-5p
- hsa-miR-378a-5p
- hsa-miR-5698
- hsa-miR-6504-3p
- hsa-miR-5093
- hsa-miR-6838-5p
- hsa-miR-5693
- hsa-miR-619-5p
- hsa-miR-500b-3p
- hsa-miR-125a-3p
- hsa-miR-302d-3p
- hsa-miR-3927-3p
- hsa-miR-6821-3p
- hsa-miR-2115-3p
- hsa-miR-17-5p
- hsa-miR-4757-5p
- hsa-miR-744-3p
- hsa-miR-15a-5p
- hsa-miR-1976
- hsa-miR-3074-3p
- hsa-miR-3679-5p
- hsa-miR-215-3p
- hsa-miR-18a-3p
- hsa-miR-516b-3p
- hsa-miR-8082
- hsa-miR-143-5p
- hsa-miR-122-5p
- hsa-miR-6894-3p
- hsa-miR-448
- hsa-miR-3194-3p
- hsa-miR-4312
- hsa-miR-186-3p
- hsa-miR-4695-3p
- hsa-miR-520a-3p
- hsa-miR-7151-3p
- hsa-miR-106b-5p
- hsa-miR-4429
- hsa-miR-3529-3p
- hsa-miR-3908
- hsa-miR-361-5p
- hsa-miR-3664-5p
- hsa-miR-4438
- hsa-miR-155-5p
- hsa-miR-20a-5p
- hsa-miR-196b-5p
- hsa-miR-212-5p
- hsa-miR-4726-5p
- hsa-miR-4680-5p
- hsa-miR-367-5p
- hsa-miR-519d-3p
- hsa-miR-1289
- hsa-miR-889-3p
- hsa-miR-106a-5p
- hsa-miR-3646
- hsa-miR-3198
